Gene list: mitochondrial protein processing (GO:0034982)
Species: Caenorhabditis elegans
Database: WormEnrichr library GO Biological Process AutoRIF
Set type: genes linked to the term through PubMed papers that mention both

Genes (19):
- daf-16 (Forkhead box protein O)
- pgp-1 (Multidrug resistance protein pgp-1)
- ogt-1 (UDP-N-acetylglucosamine--peptide N-acetylglucosaminyltransferase;protein O-GlcNAc transferase)
- nhr-49 (NR LBD domain-containing protein;Nuclear hormone receptor family member nhr-49)
- ucr-2.2 (Peptidase M16 N-terminal domain-containing protein)
- oga-1 (protein O-GlcNAcase)
- egl-1 (Programmed cell death activator egl-1)
- mppa-1 (Mitochondrial-processing peptidase subunit alpha)
- cps-6 (Endonuclease G, mitochondrial)
- nhr-13 (Nuclear hormone receptor family member nhr-13)
- mppb-1 (Mitochondrial-processing peptidase subunit beta)
- ced-3 (Cell death protein 3 subunit p17)
- gop-3 (SAM50-like protein gop-3)
- ced-9 (Apoptosis regulator ced-9)
- nhr-66 (Nuclear hormone receptor family member nhr-66)
- nhr-80 (Nuclear hormone receptor family member nhr-80)
- ucr-2.3 (Peptidase M16 N-terminal domain-containing protein)
- ucr-1 (Cytochrome b-c1 complex subunit 1, mitochondrial;Peptidase M16 C-terminal domain-containing protein)
- ucr-2.1 (Peptidase_M16 domain-containing protein)
